chemokine binding
Homo sapiens, Harmonizome dataset GO Molecular Function Annotations 2023

Interacting selectively and non-covalently with a chemokine. Chemokines are a family of small chemotactic cytokines; their name is derived from their ability to induce directed chemotaxis in nearby responsive cells. All chemokines possess a number of conserved cysteine residues involved in intramolecular disulfide bond formation. Some chemokines are considered pro-inflammatory and can be induced during an immune response to recruit cells of the immune system to a site of infection, while others are considered homeostatic and are involved in controlling the migration of cells during normal processes of tissue maintenance or development. Chemokines are found in all vertebrates, some viruses and some bacteria. (Gene Ontology, GO_0019956)

Link: http://amigo.geneontology.org/amigo/term/GO:0019956
Set type: molecular function
Association: gene-molecular function associations from curated gene annotations
Measurement: association by literature curation

Genes (18):
ACKR1 ACKR3 CCR1 CCR3 CCR5 CCR6 CX3CR1 CXCR3 CXCR4 FGF2 HMGB1 ITGA4 ITGAV ITGB1 ITGB3 PDPN PLP2 ZFP36
